# Lhx1 (LIM homeobox protein 1)

Organism: Mus musculus
Source: TFLink, small- and large-scale evidence

Targets (147):
6430548M08Rik A230072I06Rik Abtb3 Acp6 Acvr1 Adamts17 Adgra2 Alkbh7 Aoc1l3 Aplnr Arhgap1 Arhgap18 Arhgef10l Arid3a Arl14ep Ass1 Bcar3 Bcl11a Btla Ca14 Cast Ccdc8 Ccnd2 Cdc40 Cdh10
Cdh20 Cdhr1 Cep295nl Cer1 Chd7 Cmc1 Cnmd Coasy Cpsf4l Ctbp2 Cul2 Ddx56 Defb10 Dhx32 Dis3l Dll3 Dusp6 Dusp7 E030030I06Rik Edrf1 Egflam Eif2b4 Eml2 Evi5l Fam110d
Fam117a Fbxo11 Fbxo36 Fgfr2 Flacc1 Foxh1 Frzb Fut10 Fzd2 Gata3 Gatad2b Glul Gm19426 Grm2 Gse1 H2bc27 Has2 Hexim2 Hif1an Il17b Impdh2 Inava Kdm3a Kdm4a Kif13a
Klhl34 Lfng Lhx1 Limch1 Limd1 Lin28a Map2k6 Mboat7 Mcf2 Med6 Mesp2 Mfap4 Mrc1 Mtcl1 Ncor2 Nol6 Nono Nynrin Pcbp4 Pcdhgc4 Pde7b Pip4p2 Plekha6 Plp2 Pou2f1
Ppm1k Ppp6r3 Prtg Psmd8 Pym1 Rab11fip1 Rack1 Rasgrp3 Rbfox2 Rbm19 Rbpms Rcor1 Rgs12 Samd4 Selenbp2 Shb Slc13a4 Slc37a2 Slc6a16 Slc9a1 Smarcd3 Snx17 Sp5 Stra6 Sulf1
Tbl1xr1 Tmem119 Tmem198b Tnrc18 Tox2 Tpi1 Trip12 Tsen34 Tsku Tssk6 Tyro3 Upp2 Urgcp Wasf1 Zcchc24 Zfhx4 Zfp362 Zfp365 Zfp408 Zfp946 Zfp976 Zkscan5
